postsynaptic endocytic zone cytoplasmic component (GO:0099631)
Homo sapiens, miEAA, GO Annotations indirect mature

microRNAs (30):
hsa-miR-124-3p, hsa-miR-1273h-3p, hsa-miR-142-3p, hsa-miR-155-5p, hsa-miR-181b-2-3p, hsa-miR-181b-3p, hsa-miR-23b-3p, hsa-miR-25-3p, hsa-miR-26b-5p, hsa-miR-3159, hsa-miR-32-5p, hsa-miR-329-3p, hsa-miR-330-3p, hsa-miR-33a-3p, hsa-miR-34a-5p, hsa-miR-362-3p, hsa-miR-363-3p, hsa-miR-367-3p, hsa-miR-3678-3p, hsa-miR-4255, hsa-miR-4420, hsa-miR-4503, hsa-miR-4662a-3p, hsa-miR-6073, hsa-miR-653-3p,
hsa-miR-6837-3p, hsa-miR-6869-5p, hsa-miR-7852-3p, hsa-miR-92a-3p, hsa-miR-92b-3p
